Organism: Homo sapiens
Source: Enrichr library DisGeNET
Set type: genes associated with a disease
Resource: https://www.disgenet.org

Genes (42):
FGFR2, TSC2, LEMD3, OFC2, AKT3, TBC1D7, PTENP1, RPS19, MTOR, PAK3, DYRK1A, PIK3CG, HERC1, CRADD, BRWD3, GH1, KPTN, FGFR3, SNORD116@, MLC1, SPRED1, STRADA, LRP5, PAX1, PTEN,
PPP2R5D, OFD1, PIK3CB, PIK3CD, CHD8, HEPACAM, AKT1, CCND2, RAB39B, PIK3R2, KIF7, TSC1, PIK3CA, THRA, HT, CDKL5, TPTE

Set: Macrocephaly
